Organism: Homo sapiens
Source: miEAA, GO Annotations indirect mature

microRNAs (60):
- hsa-miR-607
- hsa-miR-548z
- hsa-miR-616-3p
- hsa-miR-3941
- hsa-miR-6760-3p
- hsa-miR-4271
- hsa-miR-4470
- hsa-miR-5197-5p
- hsa-miR-4252
- hsa-miR-676-5p
- hsa-miR-4639-3p
- hsa-miR-6817-3p
- hsa-miR-133b
- hsa-miR-488-3p
- hsa-miR-133a-3p
- hsa-miR-4722-3p
- hsa-miR-23a-3p
- hsa-miR-3671
- hsa-miR-8087
- hsa-miR-508-5p
- hsa-miR-23b-3p
- hsa-miR-877-5p
- hsa-miR-659-3p
- hsa-miR-6888-3p
- hsa-miR-3909
- hsa-miR-593-3p
- hsa-miR-603
- hsa-miR-487b-5p
- hsa-miR-329-3p
- hsa-miR-4725-3p
- hsa-miR-5587-5p
- hsa-miR-103a-2-5p
- hsa-miR-6873-3p
- hsa-miR-4753-3p
- hsa-miR-3120-5p
- hsa-miR-23c
- hsa-miR-8485
- hsa-miR-6895-3p
- hsa-miR-6852-3p
- hsa-miR-3614-5p
- hsa-miR-4668-5p
- hsa-miR-409-5p
- hsa-miR-499a-5p
- hsa-miR-548bb-3p
- hsa-miR-6780b-5p
- hsa-miR-6818-3p
- hsa-miR-7110-3p
- hsa-miR-130a-5p
- hsa-miR-4778-3p
- hsa-miR-548d-3p
- hsa-miR-6500-3p
- hsa-miR-548h-3p
- hsa-miR-130b-5p
- hsa-miR-4432
- hsa-miR-362-3p
- hsa-miR-6727-3p
- hsa-miR-487a-5p
- hsa-miR-376c-3p
- hsa-miR-548ac
- hsa-miR-2110

microRNA set: melanocortin receptor activity (GO:0004977)
